Disease: Partial Agenesis of Corpus Callosum
Species: Homo sapiens
Database: Rat Genome Database disease ontology annotations
Identifier: DOID:9007462
Synonyms: Partial Agenesis of the Corpus Callosum
Parent terms: is a Agenesis of Corpus Callosum
Child terms with annotated genes: Partial Agenesis of Corpus Callosum, X-Linked (1)
Evidence codes: IAGP association of genotype and phenotype

Genes annotated directly (13):
- ANKLE2 (ankyrin repeat and LEM domain containing 2): IAGP from ClinVar PMID:25259927
- ATRX (ATRX chromatin remodeler): IAGP from ClinVar PMID:25741868
- DCC (DCC netrin 1 receptor): IAGP from ClinVar PMID:25741868
- DDX3X (DEAD-box helicase 3 X-linked): IAGP from ClinVar; IAGP from ClinVar PMID:12535527
- FGFR2 (fibroblast growth factor receptor 2): IAGP from ClinVar PMID:11390973
- FOXG1 (forkhead box G1): IAGP from ClinVar PMID:19578037; IAGP from ClinVar PMID:28492532
- HCFC1 (host cell factor C1): IAGP from ClinVar PMID:28492532
- KAT6A (lysine acetyltransferase 6A): IAGP from ClinVar PMID:17374998
- KLHL7 (kelch like family member 7): IAGP from ClinVar PMID:25741868; IAGP from ClinVar PMID:27392078
- PTPN11 (protein tyrosine phosphatase non-receptor type 11): IAGP from ClinVar PMID:11992261
- SMARCA4 (SWI/SNF related BAF chromatin remodeling complex subunit ATPase 4): IAGP from ClinVar PMID:25741868
- TAF8 (TATA-box binding protein associated factor 8): IAGP from ClinVar PMID:25741868
- TUBA1A (tubulin alpha 1a): IAGP from ClinVar PMID:25741868

Genes annotated directly: IAGP from ClinVar (6):
CTCF, KDM5B, PUF60, SHH, ZEB2, ZIC1

Further genes annotated to more specific terms (1):
L1CAM
